# ribokinase activity

Organism: Gallus gallus
Source: Gene Ontology annotations
Aspect: molecular function
Evidence codes: IBA biological aspect of ancestor; IEA electronic annotation

Catalysis of the reaction: ATP + D-ribose = ADP + D-ribose 5-phosphate.

Genes annotated directly (1):
- RBKS (ribokinase): enables, IEA; IBA

Identifier: GO:0004747
Parent terms: is a phosphotransferase activity, alcohol group as acceptor; is a carbohydrate kinase activity
